poly(A)+ mRNA export from nucleus
Drosophila melanogaster, Gene Ontology annotations

The directed movement of poly(A)+ mRNA out of the nucleus into the cytoplasm.

Identifier: GO:0016973
Synonyms: poly(A) mRNA export from nucleus; poly(A)+ mRNA export from cell nucleus; poly(A)+ mRNA export out of nucleus; poly(A)+ mRNA transport from nucleus to cytoplasm; poly(A)+ mRNA-nucleus export
Parent terms: is a mRNA export from nucleus
Aspect: biological process
Evidence codes: IBA biological aspect of ancestor; IEA electronic annotation; IMP mutant phenotype; ISS sequence or structural similarity

Genes annotated directly (5):
- sbr (small bristles): involved in, IMP PMID:11780633; IBA
- Gle1 (Gle1 RNA export mediator): involved in, IEA; ISS; IBA
- Nxt1 (NTF2-related export protein 1): involved in, IMP PMID:11780633; IBA
- e(y)2 (enhancer of yellow 2): involved in, IMP PMID:18034162; IBA
- xmas (xmas): involved in, IMP PMID:18034162

Genes annotated directly: involved in, IBA (14):
CG8149, e(y)2b, Nup93-1, Ran-like, CG9915, PCID2, Nup133, Dbp80, Nup93-2, Ran, nxf2, tho2, Nxf3, Nup160
